Organism: Homo sapiens
Source: miEAA, miRTarBase mature

microRNAs (81):
hsa-miR-122-5p hsa-miR-1224-3p hsa-miR-1260a hsa-miR-1260b hsa-miR-129-5p hsa-miR-1292-3p hsa-miR-1307-3p hsa-miR-134-3p hsa-miR-143-5p hsa-miR-150-5p hsa-miR-1915-3p hsa-miR-1976 hsa-miR-200c-5p hsa-miR-2116-3p hsa-miR-215-3p hsa-miR-2355-5p hsa-miR-3120-5p hsa-miR-3136-3p hsa-miR-335-5p hsa-miR-361-3p hsa-miR-3652 hsa-miR-3664-5p hsa-miR-3672 hsa-miR-371a-5p hsa-miR-371b-5p
hsa-miR-372-5p hsa-miR-373-5p hsa-miR-3943 hsa-miR-4252 hsa-miR-4279 hsa-miR-4284 hsa-miR-4430 hsa-miR-4432 hsa-miR-4486 hsa-miR-451b hsa-miR-4522 hsa-miR-4524a-3p hsa-miR-455-3p hsa-miR-4638-5p hsa-miR-4649-5p hsa-miR-4668-5p hsa-miR-4696 hsa-miR-4713-5p hsa-miR-4714-5p hsa-miR-4726-3p hsa-miR-4793-3p hsa-miR-4797-5p hsa-miR-498-5p hsa-miR-5007-5p hsa-miR-500b-3p
hsa-miR-504-3p hsa-miR-508-5p hsa-miR-514a-5p hsa-miR-532-3p hsa-miR-550a-3p hsa-miR-550b-3p hsa-miR-616-5p hsa-miR-629-3p hsa-miR-6510-3p hsa-miR-6512-3p hsa-miR-661 hsa-miR-663b hsa-miR-6720-5p hsa-miR-6729-5p hsa-miR-6741-3p hsa-miR-6747-3p hsa-miR-6764-5p hsa-miR-6773-3p hsa-miR-6840-3p hsa-miR-6849-3p hsa-miR-6864-3p hsa-miR-6867-3p hsa-miR-6879-3p hsa-miR-6888-3p hsa-miR-7108-5p
hsa-miR-7114-5p hsa-miR-7155-3p hsa-miR-7703 hsa-miR-8055 hsa-miR-924 hsa-miR-939-3p

microRNA set: PXMP4
